O-methyltransferase activity
Xenopus tropicalis, Gene Ontology annotations

Catalysis of the transfer of a methyl group to the oxygen atom of an acceptor molecule.

Identifier: GO:0008171
Parent terms: is a methyltransferase activity
Child terms with annotated genes: methyltransferase cap1 activity (2); carboxyl-O-methyltransferase activity (7); catechol O-methyltransferase activity (5); acetylserotonin O-methyltransferase activity (1); 3-demethylubiquinol 3-O-methyltransferase activity (2); RNA 2'-O-methyltransferase activity (3); methyltransferase cap2 activity (1)
Aspect: molecular function
Evidence codes: IBA biological aspect of ancestor; IEA electronic annotation; ISS sequence or structural similarity

Genes annotated directly (3):
- bcdin3d (BCDIN3 domain containing RNA methyltransfease): enables, IEA; IBA
- henmt1 (HEN methyltransferase 1): enables, IEA; ISS; IBA
- mepce (methylphosphate capping enzyme): enables, IEA; IBA

Genes annotated directly: enables, IEA (10):
asmt, asmtl, cmtr1, cmtr2, comt, comt.2, LOC100135405, LOC100498399, MGC147226, tomt

Further genes annotated to more specific terms (11):
- gxylt1 (glucoside xylosyltransferase 1)
- pcmtd2 (protein-L-isoaspartate (D-aspartate) O-methyltransferase domain containing 2)
- mrm2 (mitochondrial rRNA methyltransferase 2)
- ftsj3 (FtsJ RNA methyltransferase homolog 3)
- icmt (isoprenylcysteine carboxyl methyltransferase)
- pcmtd1 (protein-L-isoaspartate (D-aspartate) O-methyltransferase domain containing 1)
- pcmt1 (protein-L-isoaspartate (D-aspartate) O-methyltransferase)
- XB5997770 (uncharacterized XB5997770)
- dcph1 (damage control phosphatase 1)
- lcmt1 (leucine carboxyl methyltransferase 1)
- coq3 (coenzyme Q3 methyltransferase)
